Organism: Homo sapiens
Source: Enrichr library Azimuth Cell Types 2021
Set type: marker genes of a cell type
Resource: https://azimuth.hubmapconsortium.org/

Genes (10):
- CCL21 (C-C motif chemokine ligand 21)
- IGFBP7 (insulin like growth factor binding protein 7)
- MMRN1 (multimerin 1)
- PKHD1L1 (PKHD1 like 1)
- PPFIBP1 (PPFIB scaffold protein 1)
- PROX1 (prospero homeobox 1)
- TBX1 (T-box transcription factor 1)
- TFF3 (trefoil factor 3)
- TFPI (tissue factor pathway inhibitor)
- TIMP3 (TIMP metallopeptidase inhibitor 3)

Gene list: Lymphatic UBERON0001473
